Regulator: Erg (ETS transcription factor)
Species: Mus musculus
Database: RegNetwork

Targets (9):
Cdh5, Col11a2, Hspa1b, Hspa8, Klf2, Setdb1, Sox2, Vim, Vwf
